# LNCAP-CLONE-FGC (part 1 of 2)

Organism: Homo sapiens
Source: Harmonizome dataset COSMIC Cell Line Gene Mutation Profiles
Set type: cell line
Association: gene-cell line associations by mutation of gene in cell line
Measurement: gene mutation by data aggregation

disease: carcinoma (prostate primary) (Cell Line Ontology, CLO_0007366)

Genes (4480):
FOXG1, GRAP2, KLK2, NIFK, FGFR1, CSF1R, PIWIL4, ERCC1, OR4C6, STK33, GPR155, DMD, PEX14, ZNF793, COL5A1, TRAPPC10, HP, TNS2, NT5C2, CADM3, PPP3CC, PLXNA2, ADGRE5, GPR158, OR10G9,
ZIM2, SNF8, RPS6KA3, DCAF4L2, SMC1B, CST7, DSP, PARVG, TOR1AIP1, COPB1, DSE, CROT, PDE5A, ZNF234, TTC24, ZSCAN20, H3C3, TCHH, WDR45, YTHDC2, KRABD3, AUTS2, TSKS, PICK1, HNRNPA1L2,
COQ9, WIPF1, ZNF408, NPL, TMTC1, LRP8, SV2B, WDR87, SAMD5, ATP10B, TCHHL1, AMHR2, ZNF562, POFUT4, NEB, BMP6, COL21A1, POLR2L, CD109, RAPGEFL1, LTA4H, NEK6, GLP2R, SCCPDH, ESRP1,
MICAL3, TMPRSS6, GALNT16, KCNK18, ZNF681, ATM, RARA, RTTN, ATAT1, BRCA2, STRN3, CNNM2, AHDC1, DPP10, SHB, PCDH18, L1CAM, MAD2L2, ANO9, MOGAT1, ALDH1A2, XAGE5, TMEM126A, LRRK2, SYT10,
GRK6, CASP8, NRROS, FYCO1, DECR1, PLCH2, CLDN17, KRT32, GPR18, HKDC1, BRD10, COL24A1, ARAP3, HAVCR2, NPR2, INPP4A, SLC60A1, SPATA31D1, OR52M1, PITPNM2, CASTOR3P, CA9, RPL13A, QARS, EFL1,
FER1L5, FRMPD2, MVB12B, CPT1B, STT3B, SCN8A, CKAP2L, BORCS8-MEF2B, EFS, KIAA1671, WDSUB1, SLITRK3, BCL10, PABIR1, COL12A1, ERC1, TTK, AQP1, LRIT2, CATSPER2, SNX2, TULP4, TAF1B, RBM45, CHRNA2,
HSPA2, FCRL2, LIPN, NECTIN3, CD79A, RPS6KC1, ZCCHC7, KRTAP10-3, GLYCTK, ARFGAP2, MEI1, FYRD1, CATSPER3, TUBG1, SREK1, TUBGCP3, USP21, LEMD2, SAGE1, INTS6, KRTAP10-6, TNFRSF14, PABIR2, RAB3D, TMEM120B,
CASP4, PCDHGB2, INTS11, PRKRA, USH1C, SEC24C, F5, OR4S1, RNF115, SERPINE3, RBM10, SYNE2, JAML, WDR91, EYA4, MOXD1, IRAK2, WWP1, RAI14, CPT1A, DDC, TERT, KMT2C, ABR, NRG1,
MED12L, PIK3CB, LOXL3, KRT16, APOB, BDP1, PDE4DIP, NPEPPS, OXCT1, FADD, STOX2, TDRD9, LMNTD1, DLGAP1, MAPK13, GJA3, PSMD12, MTMR2, COPZ1, SH3RF1, GFM1, SLC24A1, TOP3B, LMOD1, EAF2,
PIGN, ABCA3, CCNJ, RASAL2, ANKRD24, TSC1, RAE1, FAM120B, ANKRD53, ANGPTL3, SYNRG, DCAKD, CUBN, TTF1, POLD4, METTL15, ANGPTL5, NUDT12, DZIP1L, DDX41, ZBTB14, CEACAM7, TREX1, PSTPIP1, DYNC2I1,
ALDH1A3, SPON2, NWD1, PCYOX1, SEL1L3, PFKFB4, HOMER2, MCM8, MELTF, PYROXD2, POLB, GABRG2, LUZP4, MKKS, LUM, CFTR, RUSC1, COL15A1, TEP1, SLC15A4, IRF9, IDS, CERK, PCDH12, NEFM,
ZNF426, SLC22A16, SLC27A6, TRAPPC8, HOXB13, EFNA3, PGS1, PCM1, KLHL32, BCL2L15, ZFC3H1, CEP295, DSG4, BMS1, MB21D2, SKA1, GPRC5C, TMPRSS5, LRBA, INSL5, KIF13B, SRGAP1, RGPD3, CDKL5, NFE2L2,
KSR2, OR12D2, TRMT9B, HYAL1, GJB5, UBE3A, NEK10, TBL1XR1, P2RY4, LAMA1, CACNA1D, EXOC6, COL4A3, KEAP1, WDR33, RTL9, ZNF594, HLTF, CCDC25, TET2, OR2T2, CEP120, HR, SYNJ1, RPL8,
GOLGA6C, ARID1A, EIF4ENIF1, DENND1A, IL18RAP, TIAM2, TMTC4, RPE65, KIF4B, CA3, CTSF, SEMA4B, LARS1, PRDM10, MARS1, ATF6B, DIP2B, NHEJ1, ASTN1, GTF3C4, USP29, APOF, AMN, TSPAN14, VWA3A,
FOXP2, KIF1C, PLEKHA6, FMNL3, PTCH2, GNA12, ACADM, ABL2, CTSL, TOR2A, USP5, TSLP, PAQR6, PSMA6, PER1, PLSCR1, ZNF559, FILIP1L, TIGD3, SPO11, MUC2, PLBD2, SPINK5, LRP1, TMEM145,
TOMM40, LRRC4C, CCDC74B, EDNRA, DNAAF5, NKAPL, LRP1B, NCR2, CTSA, DHFR2, NUMB, DNAJC11, TBC1D2, KCTD3, ANXA13, CELA2A, LARP1, ZMYM4, GPATCH1, PRMT9, DPYSL4, TNFRSF9, INTS5, SLC39A5, IFI16,
BBX, CACNB2, DGKD, NDUFV3, MMP24, TRPA1, CMTM5, TMEM175, SLC7A10, SETBP1, OR5AR1, LRP12, ZNF768, NOTCH4, SUCNR1, ENTREP2, GJA4, PUM2, MLIP, NIPA2, USP36, EPHA3, HFE, BICD1, ENO4,
CSDE1, POM121L12, CENPF, GOLGA2, INPP5E, RBP1, MUC6, DZIP3, ABCG4, MN1, GLT8D2, PPP2R1A, NRAP, DCBLD1, OR4K2, GSG1L, PLPP4, STAT3, MPL, TKTL2, LILRA6, DEFB125, ZC2HC1B, SLC37A3, CPB1,
SERPINA2, ZBTB35, HARS1, ATP13A5, ITGAM, CDH8, DVL1, ASB15, CD164L2, TOPORS, ICAM3, RFX7, DNAH9, GLI4, FCGBP, ANKS1A, ADGB, LMTK2, CTNND1, KIF14, PACRG, HOXA11, DYNC1LI2, SLCO4C1, ARL4AP1,
ARHGEF5, HES1, AGTPBP1, SAMD9L, KCTD18, CYTH4, OR51E1, POU5F1B, FEZF1, TXNDC5, ESYT3, UGT2A3, ZNF625, RALBP1, TUSC3, EHMT1, VIP, YARS1, PRP4K, WNK2, GPR65, ZNF358, RBM42, ZDHHC8, MRGPRX1,
OR2A12, FNBP4, HHIPL2, ZNF181, PKD1, ATF7IP, OR7C2, PGGHG, CLU, WNK4, CYP1A1, QTMAN, TMPPE, BTBD7, ZNF584, NBR1, CSTF2T, NUP50, PNMA3, MPPED2, SMPD3, MED30, AURKC, ATF6, DNAH6,
CDK19, CLPX, SYTL1, MSMB, DRC2, PCLO, WDR38, RUFY4, RPGRIP1, MYO9B, MTPAP, OR1E1, CLYBL, MET, ARHGAP45, KBTBD4, RHEB, ITGB7, GORAB, AMIGO1, CRY2, PUS1, TMOD2, GIMAP1, LIMD2,
MAGI2, CYP2J2, FAM50A, IDUA, RBM5, USF3, BOD1L1, POLM, RIMS1, RBL2, NBEAL1, DNMT3A, DNAH11, IGF2BP3, LLGL1, RARRES2, SERPINF2, CENPI, LAMA3, MLST8, AUP1, PCDHGB4, NPAS3, TRAPPC12, RIPPLY1,
FHDC1, CCDC28B, ITPRIPL2, SSH2, OR10G7, DIABLO, GABRR1, BTBD3, LPAR6, PSME2, FN1, ZNF570, ACP1, ENTPD2, SMG8, PLXND1, CASP3, PLIN5, CEP95, SPG11, IQSEC1, GRIK5, ZFP42, ITPKA, USO1,
LMO7, VPS13A, ZNF493, NOTCH2, NLRP3, AASS, COL17A1, GALNT5, SLC23A2, KCNT2, DOCK10, YTHDF2, IARS2, MCF2L, ASCC3, DNAH2, CSNK2B, H3-4, CHD9, NHLRC3, WDR19, MYH13, DNAJC10, SRRM3, KMT2A,
CADM4, LRRC36, POU3F1, ETFA, ECI1, OSBP2, KRT4, TEX13B, TTBK2, KRTAP9-1, PTPRF, FOXJ1, CACNA1F, CAPNS1, IL12A, CHIT1, NRXN3, PCDHGC5, OBSCN, TMPRSS3, CLDN6, UNC79, TAF6, CARD16, ATP1A4,
MZF1, AIF1L, ZSCAN5B, INTS10, IFFO2, SPINK8, BMP1, ITSN1, ABCA7, ATP2C2, ZNF710, KCNS3, ABCA10, LLGL2, ZPBP, DOP1A, WDR11, DYNC2LI1, PRRC2C, RARB, DENND1B, NXF5, NDUFB4, MIP, SLC25A38,
SLAIN1, KDM6B, FIGN, KDM3B, ADGRA2, PDE10A, TRIOBP, OR6C6, OR51J1, EPX, PDGFRA, RIN2, PYGO2, ALG11, ROBO1, LENEP, GOLGA4, SCHIP1, SYT2, HK3, KIF3A, UAP1L1, ETV1, DIPK1B, PRKAR2A,
POLQ, BUB1B, OR10G3, UQCRC1, FCN2, UBXN4, ELL2, PKN1, RASGRF1, ZSCAN16, SLC27A2, COPS5, MYC, EXOSC10, UBE3C, TRHDE, CELSR1, BOC, FBXL9P, CDCP2, GASK1B, GDF5, FLT1, HMGA1, SGK3,
PANX2, SLC44A4, KIFC2, CCNL1, F2RL1, N4BP1, HRNR, UTP15, OR5K2, API5, PLA2R1, PLCH1, IGF2R, ACOT9, ACSS2, UBALD1, ABLIM1, VTA1, ADI1, ZBTB6, ADAMTS5, WAPL, RBFOX2, MAP3K4, PDLIM2,
KIAA0408, SLC6A3, SNX25, GRB10, ATP8B1, MTCL2, IFT122, SLX4, NKX2-8, SHISA9, BCLAF1, ARMC7, EPN3, CLASP2, ZNF148, E2F5, CTCF, ACTRT2, KRTAP13-1, GFRA2, WDR72, GLI2, TP53, CEP89, ODF4,
SREBF2, LENG1, SYNJ2, OR2G3, SCUBE2, COL4A1, ZC3H18, STAB1, MLXIP, ADAM21, CLCN2, PLCD4, GRIA2, OR10R2, RMDN2, DRC3, XRCC2, IFFO1, ARHGEF26, TMEM63C, SLC35G1, CHMP7, NIN, SETDB1, ECSIT,
ARMC9, VTN, POLH, KRT8P11, GEM, GPAA1, ZNF536, PSMD2, PPARG, DPEP3, CPSF7, STAT5A, NUCB2, SPTBN1, RBM22, SGCE, MYH4, PCSK7, PRORP, CIAPIN1, EIF3A, GNAS, RGS18, MED17, TREML1,
CHTF18, PLCB3, SLC16A7, MTFMT, TENT4B, IL17C, POU2F3, GPLD1, FKBP10, CDK1, NAMPTP1, DRC5, NXPH4, CNTN4, LBR, TGFBI, LRRC20, TBX2, HABP4, SLC61A1, IFT20, KGD4, RGMA, RTP3, F8,
QTRT1, GATD1, KRT24, RNF157, CYP26A1, CLIC3, COQ6, CLEC5A, RPS6, PLOD1, ANKRD52, RNASEH2B, PROCA1, ZSCAN4, CFAP43, CSNK2A2, KTN1, GHR, SHD, PCDH19, ZBTB45, LTBR, DGKI, CHST14, DLG2,
OR52I2, OGDH, BSCL2, ALPG, DST, GRIA1, SETD1B, CARS2, ACSL6, B3GLCT, PRUNE2, ALMS1, KCNE1, UNC13C, ECM1, KCNK9, SLC16A5, PRKAG3, LRP2, TMEM202, FAT2, TMEM150C, OR10K1, LTBP2, MAGEE1,
CTNNA3, TIMMDC1, DUSP6, PHLDB2, SETDB2, ADCY2, BUD23, RAD54L, INPP5K, SPHKAP, MYH1, NUP155, CASZ1, CDKL2, CHD8, RNF139, MYO18A, IGSF9, TTC33, MED4, MYOM1, MYH3, NYNRIN, TFAP2B, FAM163A,
CDH11, LPAR1, PMS1, LRCH4, NKAIN4, TRPM6, MYO1F, PPP6R1, BEND6, NEK5, RANBP2, APBB3, DOCK1, SPANXN2, DSCR4, EFEMP2, PMFBP1, ZMYM6, KRT20, BAIAP3, AKAP6, GPR85, SPEF2, RECK, STAG1,
KLHL28, ABLIM2, GABRB3, MYNN, SLC30A3, UBC, GABRA5, CHRNA1, FBXO40, ACOT7, KIAA1191, EHMT2, PNPLA6, ZNF680, VANGL2, ZNF302, IL1R1, CDC50B, ODAD4, TEX15, DDX20, ERICH6, DOCK5, ZDHHC16, SLIT1,
TRIM49, SNX6, ABCA13, PHF20, PRPF8, PCDHB3, FAM170A, PATL1, FCRL1, KDM1B, TSLIG3A, CSN2, TAS2R4, SLMAP, GRHL3, CPSF1, EMCN, PSMC6, ZNF737, HGS, ZACN, H2BC1, CASC3, RPL3L, TMEM270,
VIRMA, MAPK11, ZNF462, GPHN, ZNF521, TRMT2A, RPS2, TTLL4, CNTNAP5, GAA, HTT, ANKZF1, TYW3, ADAMTSL1, TRIM8, LNPEP, RNF144B, VLDLR, SLCO3A1, RFX2, KIF7, MPP4, FBXO5, DRAM2, MTBP,
SLC22A1, GABRA4, HLA-DOB, ANAPC2, SLC38A9, TRIO, FSD2, JCHAIN, MAST3, ARFGEF1, LZTS2, ABCF3, FMN1, ST8SIA5, OR7A17, DACH1, SRP54, HAUS8, PEX5L, MEGF6, ELAVL2, CAPN2, HDAC3, AKR1C1, MTSS2,
CD93, MAP7D3, CSNK2A1, ZNF432, TMEM225, BHLHE40, CLDN4, PGAP6, ZNF687, EDIL3, EXOSC2, MDH2, MNDA, PDPR, PDE4D, ZFP57, CHL1, TG, MCM9, HASPIN, VPS25, LRRC40, ELFN2, INPPL1, SIPA1,
PTPRU, PLD2, ABRAXAS1, ZNF99, ANXA9, VSIG8, SLC38A10, ADAM30, KANSL3, ASB13, SEPSECS, SLC22A8, PRX, ITPK1, ZNF397, CFAP100, DSG2, MKX, GFM2, MPP7, PKD1L1, HEATR5B, TECPR2, MTA1, G2E3,
DDX53, PSAPL1, SDCBP2, NIPBL, BNC1, TNNT1, KIF3B, ALK, MAP4K5, HPS4, PPP1R26, EML5, ARID4A, BZW2, PIDD1, BRIP1, NOTCH1, TAP1, UBR1, KLHL12, CDK11B, ATL2, CCNL2, GNAZ, ETV3,
PTPRK, ARAF, PCTP, TOM1, PER2, FIBIN, HENMT1, FCHSD2, MBD5, TMC8, FAM149B1, CREBBP, TNFSF12, GALNT13, BRPF3, SLC30A6, GNAO1, VHLL, BCAR3, OFD1, H4C5, NUTM2G, CAPZB, AOC3, PTPN6,
PSKH1, TPP2, FOXK2, BRD2, RASL11A, RAB14, DDX18, WASF2, IGHV1OR21-1, PGAM4, CALCR, CR2, SEZ6, SLIT2, FSIP1, CYC1, MACO1, PIEZO1, CR1, SOS2, NR1D1, OR52N4, SNED1, LRRC7, SCAMP5,
FUCA2, H6PD, RARS1, ING3, HEPHL1, RPL23A, ZBTB20, ZKSCAN4, BNC2, SEZ6L2, TULP3, LNX2, PCDHAC1, DNM3, JSRP1, KLHDC10, DISP2, TNN, NMT1, ZBED4, PDZD8, MCF2L2, NLGN1, MARCHF6, TACC2,
ROBO2, RABGGTA, ITGBL1, BMX, TFR2, XKR7, CD1C, UNC5D, ADGRF5, AMBRA1, CIMAP1A, ADAMTS20, OLFML1, IL23R, HDHD5, ARHGAP31, OR10G4, MUC16, FAM53C, STT3A, SUN1, MCAM, GPER1, IGFLR1, TTLL2,
ESX1, PNLIP, PRDM2, WDR48, MAML3, BCAP31, ARHGAP32, NAP1L3, ZNF479, SF3B2, ADAMTS10, SORL1, ENTREP3, VRTN, ARHGAP24, TUT7, PCDH11X, MNMIP1, MFAP1, SLC10A3, NMRK1, ZMYND8, LEO1, USP24, FLG2,
TBC1D30, SPRY4, GCN1, DGKE, ANKRD30B, TMED9, CDHR2, VPS13C, TTLL3, EBF4, YME1L1, SMARCAD1, MMP12, BPIFB2, NFASC, TAF2, BAG4, TMPRSS7, SSRP1, RUNX1T1, CCDC88B, LRRIQ1, AHI1, PDE7B, ANKAR,
SLC49A3, CMTM1, PDE6A, ISLR2, MT1X, PDE4A, PPP1R12C, CCDC157, DDX60, MARCHF1, LYNX1, JOSD2, PXN, CDC123, BSG, MTG2, NLRC3, DEPDC1, RNF111, ZNF711, CCDC38, PIK3C3, FAM120C, COPS3, ABCC5,
GBP2, LACTB, CACNB4, ARHGAP25, CENPB, TARS1, CUL4B, SEZ6L, APCDD1L, EXOC6B, AGO1, PTPN11, SDK2, CYP11B2, PPP6R2, MTUS1, ALS2CL, RRBP1, SMO, IP6K3, LSM7, CSMD3, MACROD1, FGF5, ATPSCKMT,
RAMAC, TBXT, UBXN10, LRP10, TRRAP, B3GALT1, TDP2, MRPL16, ATP6V1A, SGO1, SCPEP1, ANKLE1, CAMK4, TERF2, GRAMD1C, CNOT1, NRDC, TOGARAM1, NOB1, UNC45B, HYOU1, GPR75, NCOR2, UNK, SPC24,
TUBB2A, ABCB1, DCAF10, BMPR2, PI4KB, TDP1, PCGF6, TAT, ATG2B, SORCS2, RETREG1, LAD1, KCNH1, REXO1, LARP4, SBDS, PHF20L1, CHST4, CEP170, IDE, MYCBPAP, F12, MYO1E, NME1-NME2, ARHGEF19,
CEP192, AARS2, ZSWIM8, FBN2, KATNIP, INSYN2A, INSR, MYRIP, CLSTN3, TCP1, SLC2A2, MGAT4C, SACK1D, MEF2B, ZFYVE26, AMY2B, EFTUD2, WDR70, LYPD1, TRAF1, KIF20B, PFAS, USP42, OSCP1, CPM,
JMJD1C, XKR3, OR5B2, HERC1, ADGRG7, TEX12, NPLOC4, PLK3, RP2, FANCE, ZBTB26, KCNMA1, CPEB4, CPEB3, ZNF85, ABI1, HDAC5, ZBTB3, PCDHGA8, POM121L3P, DNAH10, ZNF362, CYP4V2, NSG2, KRT6A,
ZNF91, ENOX1, KLHL6, HK2, BTBD6, DDX52, NPY4R, DNAAF2, DFFA, PEX2, STXBP1, SEPTIN4, NFATC2, HPS6, HTR1B, ZW10, HSPA1L, COP1, ZNF324, MCM5, FHAD1, RGS9, CNTNAP3B, SPRYD3, INPP5F,
CPO, SCG2, LIMCH1, PYGM, SLC2A11, CAND1, TLR8, KBTBD2, RAD50, TOX, SPOCK1, KLHL10, SPATA31F1, NDC80, ZNF804B, TRPV2, CUL1, DHX30, NHSL1, DTX2, LGALS1, OR6Y1, SRP14, SAXO6, SLC34A3,
MED13, SEMA3D, RAP1GAP, FBL, CES1, DCC, SLC44A1, SPEN, CAPN14, C5, MPO, CKMT2, SVOPL, MAST1, USP28, PXK, SLCO6A1, KCNJ3, TGFB3, CCDC51, ZCCHC2, CARD6, COL8A2, ADAM18, AGMO,
KIF2B, ACAA1, ADGRV1, NPHP3, TAS2R19, SAT1, RAPGEF2, CCNG2, MYOF, TGS1, TRPS1, RET, CIMIP2A, HAUS4, H3-3B, CHD1, RNF34, LY6G6D, PPM1H, PLPP5, IQCN, PRKG1, ADCY7, FBXL3, CASP7,
NR2E1, MCHR2, BTAF1, DPH7, TDRD7, CDH13, PPIL6, ADH5, DCST1, CPA5, SPTBN4, TMCO6, PHIP, MAP4K1, FCGR2B, COL19A1, CXCL12, GNGT1, UBE2H, ATAD2, CTBP2, CACNA1E, IFNL3, ATP11A, LHPP,
UBXN1, ARHGEF10, ATP8A1, GRIP1, MFN2, KCNK17, ZNRF3, HPS3, TNNI3K, MCPH1, NUMA1, CLDN14, STAB2, RNF170, ERCC3, GNB1, UBTD2, CD14, PDIA3, ZNF700, BARD1, GNPAT, ANAPC1, CUX1, ATXN7L3,
WNT4, OR4C5, AK9, ACSL1, GKAP1, UPF1, SHISA6, NDUFV2, ZNF77, KLHL38, LYST, ZNF814, RAB11FIP1, POLR3D, LTBP3, ICAM5, CNBP, CENPC, ADAMTSL4, LONP2, ANO8, NUBP1, CCNYL2, SYT3, TCTN3,
IQGAP3, NADK, CYP4F8, AFG2A, PRDM16, DDX50, OR5D14, PIP5K1C, MACROH2A1, SPRED1, OR2B6, ROS1, MMP10, TTC23, NUFIP2, RSL1D1, PINX1, PIGB, SLC35G2, SCYL1, RBFOX1, R3HCC1, DIS3L2, ZNF599, OTUD7B,
FBF1, ERBB4, RBM6, DNMT3B, BTBD19, PLEK2, SSH1, A2ML1, GYS1, ABHD15, WDFY4, SMARCC2, ZNF317, ELP1, KDM6A, ZNF331, SVIL, ST6GALNAC4, KCNJ12, ZNF550, CBLL2, HSD3B2, P3H2, LRRIQ4, CHPF2,
P2RX1, PTPRT, TRIML1, TEKT1, USP45, CRTC1, LEPROT, OR5B17, CIRSR, PBXIP1, CAD, ABTB3, NT5DC1, SNX8, OR13C9, VWA3B, LASP1, HAP1, OSBPL5, OSBPL10, LACRT, ATG13, SCAPER, NCOA2, DNER,
B4GALNT3, ITGA8, SEC24A, GP6, MR1, UGT1A10, KCNC2, WBP2NL, PARM1, LEFTY2, ZFHX2, AIG1, CDC42BPB, ORM2, TEX11, ABCC4, ABCA6, OR6C2, ATXN1, CD96, VWA5A, TSHR, RDX, RIGI, RPL6,
SLC22A20P, FFAR2, AKAP1, TRIML2, RNF103, ZNF423, CCDC158, VDAC1, SKAP1, CD8A, RWDD3, KLK1, VCL, NECAB1, CUX2, HPRT1, SNX1, AMOT, BTBD16, ARHGEF40, ATXN7L1, SPATA1, ABHD6, WFDC6, ADAM22,
NDC1, ZFYVE16, CSKMT, ZNF436, ZNF454, LRRC30, GRAP, CARMIL1, NUP214, USP2, COG7, WDR81, MAPK1IP1L, VILL, ABCG1, ITIH5, SECISBP2, SH3RF3, PKP1, MKLN1, ACTR8, REEP5, SPIDR, RINL, CECR2,
CLCN1, HEPACAM2, CDK9, KIF11, PRDM7, ADAMTS12, EEF1DP1, GPC5, TBX6, ANKMY1, CCDC146, ENPP6, SUPT16H, FAM234A, NIPAL4, TEX2, GDI1, ZNF248, EVI2B, SYT15, ITM2C, ATAD3B, ARID5A, SLC12A2, ASAH2,
TMX1, KDM4A, FAM133A, AFDN, PLXNA1, SH3TC2, MAPKAPK5, ISG20L2, OR8D2, SRPX2, DDX12P, IRS1, POP4, AHNAK, MIGA1, CACNA2D2, DNAH17, GRB7, UNC93A, DLL4, UBE3B, IGF1R, GINS1, SERPINA10, FGD3,
RPL3, KLHL4, MGAM, GABRA3, ITK, ZNF483, DENND4B, DONSON, SCAF4, ITPRIPL1, ATP7A, PTPRZ1, ELAVL1, GPC2, KCNU1, WFDC2, TMEM107, LRRC25, AP2M1, ZNF195, NEUROD2, GOT1, EIF4A2, CYP39A1, CDH3,
ADAT3, ZC3HC1, MCHR1, APOBR, ZNF71, ARFGEF2, OR5T1, OR8K1, CAV3, GOT1L1, KIR3DL1, ADCY6, DDX47, COG5, ADK, NOM1, CAVIN4, PABPN1L, TSLIG3B, CARD10, TUT4, CC2D2A, ZNF544, CDS1, RXYLT1,
CD68, NPHP1, MCOLN2, TSPAN32, RPL22, ZCCHC14, URB2, ATP2B2, SYDE2, BEND4, MPDZ, HAPLN2, HS6ST3, IGSF6, CCDC116, DTX3L, FRYL, ZMYND11, ANKRD17, GNAI3, NOD2, CHD5, HMGB1P10, SLC4A1, STAMBPL1,
MYH15, STX2, KASH5, MYCBP2, SLCO1B3, STS, CYP4Z1, CSF3R, LY75, FAM135A, RBM12B, ARFGEF3, JUP, FOXP4, ANKRD12, TARBP1, NCEH1, PEG3, ATP5MC1, RETREG3, NUP210L, PDE11A, GOLPH3L, CDH1, ADAMTS1,
PARP12, SPZ1, KCNAB2, RASGEF1A, ANKS1B, ATP6V0D1, TEX9, TIMM22, DDX46, MAP3K6, PRR11, CDH5, ANKRD18B, PAF1, POU3F2, EFHD1, FREM1, RGL3, MASP1, POLR1A, CCNB1IP1, USP6NL, PDILT, ZNF433, SHANK2,
KLK3, KDM5A, FCAR, STIMATE, GAPVD1, ISL2, MMP2, WDR17, MYOZ1, RSPH3, COMMD5, LIN7B, LRRCC1, DEUP1, PRAM1, PLA2G2C, PLEKHG4, NANOGNB, NAA16, BLTP1, ADAMTS19, PTPN14, SNRNP200, LATS1, HDAC2,
CES5A, ZNF385A, TFAP2A, L1TD1, CDH9, RNF151, ZNF821, FILIP1, PXDN, NAA25, SV2C, CD3E, RNF20, KIF22, TTC21A, OR51V1, SH3D19, BEST2, ADGRL2, SDK1, PRRG3, TRAF2, RHCG, TNPO2, ADAM11,
KCND2, MAN2B2, PRPF4, DENND6A, FAM167B, NPAT, LIFR, LAMB1, CHUK, RPAP1, G3BP1, TACC3, SNX30, SH3GL2, BMPR1A, MRPL58, DOCK3, CIZ1, RAB40B, AGBL1, DDX60L, KMT2D, ASPM, ZNF548, SMC6,
ATAD3A, XPO7, WDR31, NFKBIA, SACK1G, ZNF675, LRRC8E, CCDC183, BZW1, GAS7, PHF23, ESRRG, NOXRED1, COL6A1, ZRSR2, REXO2, PRSS33, XPNPEP2, SLC22A11, RCN3, TSPAN19, ZNF366, NME2P1, DMBT1, ZNF813,
OR10G8, HHEX, MEGF11, ATAD5, ZFAND4, PAN3, LRRC31, GPR26, ZFHX3, HLA-G, JCAD, SLC6A15, ZYG11A, COL6A3, ZNF644, MYLK, TMEM38A, FOXM1, CROCC, HDAC4, AGPAT5, MYPN, GOT2, TRAK2, VPS13B,
PCDHGA11, GYG1, JAK1, IPO7, UTY, FMO2, HEG1, CMTR1, UGT1A6, BAHD1, AK7, SHROOM3, HOOK3, GPR19, SLC26A7, GBF1, SLC25A20, FBXL19, ATP5PF, PIKFYVE, MPZL1, RIN3, ADGRG4, SPATA17, EDEM1,
TESMIN, DHTKD1, ZNF213, GPATCH2, CTRB1, CMYA5, TMEM94, ACTN2, GASK1A, NAP1L4, TOR1A, E2F2, NRP1, FOXD4, ZNF292, ALPL, GCK, DYNLRB2, IMPG1, H3C8, POM121L2, ATG16L1, MTRF1, RBP4, BCR,
ZNF169, CDC23, TAS1R3, CNTNAP2, TOR1B, ITPKB, TMEM181, DEGS1, ALG2, HYCC2, EPHX2, KAT2B, LRP4, RANBP17, COL14A1, ZYX, ARHGAP33, HCN1, RGS11, PSD, DTNB, LRRC55, WFDC10A, DUS1L, PKD1L2,
DACT2, TDRKH, GNPTAB, DQX1, EPHA7, RAPGEF1, FRG2C, NFRKB, SLC5A2, ZBTB16, SVEP1, RPRD2, DHRS7C, KRT85, ZNF792, TCIRG1, ADAD1, HECTD1, POLN, SLC26A3, PARL, NOD1, SLC28A3, PAPPA2, CNGA4,
RBMX, TNIP2, LSG1, MYLK3, PSEN1, IRX1, C1QL1, SF3B1, EHBP1L1, FAN1, KCNA2, ZBBX, WASHC2C, PTPRC, DNAH1, AHCTF1, SDAD1, MTCL1, GALR2, OR10AG1, OR2A4, CD164, PYCR2, NUP210, MRPL45,
ARHGAP42, SSH3, MYBL2, BCL11A, SLC4A1AP, EXOC2, RAET1G, ZNF638, ZNF37A, ZHX2, KCNH2, PPRC1, GDF5-AS1, PPP2R1B, HERPUD2, B3GALT2, PHYKPL, GPR83, WRAP73, ZUP1, ITGA2, CYB561A3, SAMHD1, CYP4F12, PPP1CC,
OR5D18, CRELD2, SMARCA4, PIK3C2B, SERPINA7, CEP250, PRKAR1A, PHF12, ALKAL2, BDKRB1, FBXL7, UBN2, OR14I1, VAV1, KRT25, ENAM, INHBE, CYP8B1, LTBP4, ABCB7, RABL6, EIF4G1, TBC1D17, CAMK2G, MAFG,
TNF, ZSWIM5, ABCB8, DDX11, SLC9A4, NNT, CSPG4, DSC2, HM13, SWT1, DNAJC22, GRAMD1A, STX8, UNC80, TRIM33, ZNF275, KANK4, UNC5A, HDAC9, EIF2S3, OR10G6, SF3B3, COL27A1, TIE1, CCR2
